# Brwd3

Organism: Mus musculus
Source: miEAA, NPInter mature

microRNAs (41):
mmu-miR-200c-3p mmu-miR-130a-3p mmu-miR-200b-3p mmu-miR-543-3p mmu-miR-695 mmu-miR-101a-3p mmu-miR-494-3p mmu-miR-433-3p mmu-miR-30a-3p mmu-miR-30e-3p mmu-miR-19b-3p mmu-miR-2861 mmu-miR-30b-3p mmu-miR-301b-3p mmu-miR-301a-3p mmu-miR-30c-2-3p mmu-miR-297a-5p mmu-miR-3472 mmu-miR-466j mmu-miR-706 mmu-miR-300-3p mmu-miR-505-3p mmu-miR-22-3p mmu-miR-532-3p mmu-miR-296-3p
mmu-miR-509-3p mmu-miR-466h-5p mmu-miR-200a-3p mmu-miR-338-3p mmu-miR-503-3p mmu-miR-7a-1-3p mmu-miR-3474 mmu-miR-30d-5p mmu-miR-384-3p mmu-miR-488-3p mmu-miR-19a-3p mmu-miR-7b-5p mmu-miR-297c-3p mmu-miR-511-5p mmu-miR-721 mmu-miR-130b-3p
